Relations of Homo sapiens PIGP in curated interaction databases, through Pathway Commons

PIGP interacts with APEX1 (BioGRID) [PMID 28986522]; BLK (BioGRID) [PMID 33961781]; C1GALT1 (BioGRID) [PMID 32296183]; CLK1 (IntAct) [PMID 35914814]; CNST (IntAct) [PMID 35914814]; COX4I1 (BioGRID) [PMID 33961781]; CST1 (BioGRID) [PMID 33961781]; DDX39A (BioGRID) [PMID 32393512]; DHRSX (IntAct/BioGRID) [PMID 32296183]; DNALI1 (IntAct) [PMID 32814053]; DPM2 (IntAct/BioGRID) [PMID 10944123]; FIS1 (IntAct/BioGRID) [PMID 32296183]; HNF4A (BIND) [PMID 14988562]; IER3IP1 (IntAct/BioGRID) [PMID 32296183]; ITGAM (IntAct/BioGRID) [PMID 32296183]; KLF11 (IntAct) [PMID 32814053]; LHFPL3 (IntAct/BioGRID) [PMID 32296183]; MAX (BIND) [PMID 12808131]; MYC (BIND) [PMID 12808131]; NABP2 (IntAct) [PMID 35914814]; NINJ2 (IntAct/BioGRID) [PMID 32296183]; NUP58 (IntAct) [PMID 32814053]; PCMTD2 (IntAct) [PMID 35914814]; PIGA (IntAct/BioGRID/HPRD) [PMID 10944123, 16162815, 28514442, 33961781]; PIGC (HPRD) [PMID 16162815].
PIGP interacts with PIGH (IntAct/BioGRID/HPRD) [PMID 16162815, 28514442, 33961781]; PIGQ (IntAct/BioGRID/HPRD) [PMID 10944123, 16162815]; PLP1 (IntAct/BioGRID) [PMID 32296183]; PLP2 (IntAct/BioGRID) [PMID 32296183]; PTPN1 (IntAct/BioGRID) [PMID 32296183]; PYCARD (IntAct/BioGRID) [PMID 28514442, 33961781]; SCAMP5 (IntAct/BioGRID) [PMID 32296183]; SMAGP (IntAct/BioGRID) [PMID 32296183]; SNRNP70 (IntAct) [PMID 35914814]; THSD7B (IntAct/BioGRID) [PMID 32296183]; TMEM107 (IntAct/BioGRID) [PMID 32296183]; TMEM168 (IntAct) [PMID 35914814]; TMEM19 (IntAct/BioGRID) [PMID 32296183]; TMEM229B (IntAct/BioGRID) [PMID 32296183]; UBIAD1 (IntAct/BioGRID) [PMID 32296183].
PIGP is in a complex with DPM2 (IntAct) [PMID 10944123, 14681455, 16162815, 32156170]; PIGA (IntAct) [PMID 10944123, 14681455, 16162815, 32156170]; PIGC (IntAct) [PMID 10944123, 14681455, 16162815, 32156170]; PIGH (IntAct) [PMID 10944123, 14681455, 16162815, 32156170]; PIGQ (IntAct) [PMID 10944123, 14681455, 16162815, 32156170]; PIGY (IntAct) [PMID 10944123, 14681455, 16162815, 32156170].